Transcription factor: ZNF33B (zinc finger protein 33B)
Species: Homo sapiens
Database: ChEA3 tissue library, brain
Content: genes co-expressed with the factor in samples of this tissue

Co-expressed genes (300):
EIF4BP4, ZNF563, COX6CP8, MRGPRD, KCNA10, KIAA0408, MCF2, DRP2, PSMD6, MRPS35P3, RBM17P2, ZMYND19P1, NDUFB10P2, CLCP2, C1orf105, LTN1, ZNF333, PEX11B, LGALS9B, DDX50P2, LGALS9C, RANP4, RP11-335E14.1, METTL21EP, ACVR2A,
ACBD3, RP11-75A9.3, AL135791.1, AC011816.1, C8orf44-SGK3, TPTE2P1, FCGR2B, AC005776.1, BMS1P2, SEMA4A, CT476828.20, RP11-1084A12.1, IDO1, ZNF334, ZNF248, OR2AI1P, TTLL13, CHP2, CPN2, SMPDL3A, NDUFA5P5, SHOC1, TSSK1A, SLC23A1, AL590762.10,
PAX4, MFSD8, FSCN2, NDUFA5P11, FBXO46, CCP110, AADAC, ZNF785, ACER1, RP11-356C4.6, RP11-420K10.1, RP11-506H20.2, HNRNPA1P16, DELEC1, UGT1A1, PTGES3L-AARSD1, SIGLEC9, SEPTIN14P2, MTND1P21, ASZ1, MTCYBP13, RAD17, NOXRED1, MSTN, RP11-123C21.2,
SF3A3P2, SPDYE16, FAM169BP, MPL, UBQLN4P1, RP11-614F17.1, RP11-749H20.3, SEC14L1P1, VN1R2, DYNAP, TARBP1, SPICE1, VASH2, ZNF461, AC118758.1, DDX5, AKAP19, ENAH, CDK12, RPL35AP31, SSX3, KRABD2, SESTD1, TDRD1, RP11-55J15.2,
AL590762.6, DEFB122, ANKAR, TPRXL, TRAPPC3L, CASP10, PRDM7, PPP4R3A, ZNF844, FAM27D1, EFCAB6, PEX3, NYAP2, RP11-274B21.3, CEP295, ASB4, RP11-484L7.2, DOK5, TTC3, ZNF772, DAOA, EZH2P1, ZNF542P, CCDC28A, TASL,
VN1R38P, ANKRD36C, SGK2, TASP1, CFAP161, GBP4, LRRC10, PATE4, LPAL2, VPS13B, KIR3DX1, HTRA4, RP11-2A1.1, RP11-568K15.1, SLC26A8, USP9Y, EIF1AY, ASXL3, CENPBD1P, DNAJC28, RP11-365F18.3, AP006285.1, AP006285.2, RP11-756A22.7, ZNF117,
ARHGAP15, SGPP2, RPL23AP35, KIF27, NEK1, AC004019.10, SLC22A16, PRKAR2A, ABCA4, STAG3L1, NKAIN1, ST18, GPATCH11P1, FMO5, RP11-2J18.1, TOGARAM2, RP11-157L3.11, MOCOS, CFHR3, CFAP69, RARS1P1, BZW1P1, SLC2A5, TSC1, RP1-76C18.1,
GPR132, GALR1, TBC1D3P2, DDX50P1, OR10AA1P, RNF113A, ADH4, DYRK2, AC004076.7, TUFMP1, NR2C1, KCNK2, RPL23AP66, RP11-21G15.1, HIGD1A, STARD4, EYS, BBS2, ZNF669, TET2, TNIP3, DUXA, PHKB, GPR157, FNBP1L,
ZNF596, TMCO4, DRC7, RPL23AP58, FAS, PDE9A, NIBAN3, HSF2, FCRL5, RIMKLB, CTB-159G17.3, CCDC154, ST7L, ZNF134, CDC50CP, TMEM184A, PPP1R12A, ITGAL, AC068044.1, GPX6, LRPPRC, PYGO1, BMPR1A, SYT3, EBF2,
ZNF548, CELP, PABPC1L, MMP7, SLC68A2P, ARFGAP2, AGMAT, BCL2L14, OLA1P3, RP11-91P24.1, IRF2, CYSLTR1, TMEM105, MMRN2, LYPD5, AC156455.2, REXO1L1P, RP11-204M4.1, PRRG4, STAG3L3, CDH17, CHRM5, NOS1, PBLD, MYCBP,
PCDHA4, KCNE4, CTC-543D15.1, NXNL1, RP11-640N20.9, TSSC2, TANGO6, LCLAT1, CEPT1, GLYATL1B, ABO, ALPK1, OTUD4, PARP15, INSL6, ZNF8, CCDC169, RP11-564D11.3, CAPZA2, POTEH, CTD-2554C21.2, CCDC112, ZNF793, LRRIQ1, ACSM3,
IVNS1ABP, ARHGAP42P5, RGR, RSU1P2, MUC15, HCAR1, NSUN6, N4BP2L2, TERB2, BAZ1B, GBP6, SOX6, TRAK1, KAT6B, CELA2A, SMIM31, DCBLD2, SLC37A2, TAOK3, CH17-472G23.2, KRT18P59, AUH, CASQ2, BCL7C, IARS2P1
